# PTBP1 K562

Organism: Homo sapiens
Source: ENCODE eCLIP, as collected in the RBP Gene Set Collection v1.0
Content: genes whose RNA carries reproducible eCLIP peaks of the protein in the named cell line

Bound RNAs (2955):
BRCA1, EFL1, CPPED1, DTL, TMEM263, CCT3, GPC5, SLC25A17, NMT2, MKLN1, KDSR, PCNX4, DIAPH3, DNTTIP2, ICAM5, NCKAP1, SLC20A2, SLC22A23, MBD3, GHRLOS, ERC1, ACSF3, FBXO7, DCAF5, SLC35G2,
SOAT1, HEPACAM2, HBP1, FBXO5, AGPAT5, ARHGAP6, PRPF4, MEGF8, FNDC3A, ATP6V1B2, MYO18B, CWC27, PIAS4, KNTC1, FAM193B, YARS1, UFL1, CTNNB1, HMBOX1, IQGAP2, AK2, DCAF10, GPHRB, FKBP5, GOLGA6L9-OT1,
ZSCAN16-AS1, MIDN, KIF21A, CDC42SE1, SMAD4, NCOR2, PARP6, MIATNB, C22orf39, HNRNPK, TRPC1, TRIM35, ROR2, MEIS2, MED6, MTCL2, MITF, UCK2, ZNF653, DFFB, SNORD35A, DLGAP1-AS2, UHRF2, STT3B, BZW2,
PRDX6, H2AC6, CLASP2, MTA2, PHLDB3, SPECC1, GMPPA, ALKBH1, TTC19, HDAC8, MRPS21, SCARNA1, USP47, EIF1AX, TRNAU1AP, LINC02615, CFDP1, LGR4, TOP1, XPR1, SNX14, USP9X, UAP1, MAML2, EEF2,
GSK3B, AHDC1, TSPO, PDE3B, G2E3, GMDS-DT, MAP4K3, UBR4, IGF2BP2, YLPM1, CTNNA1, SNORD101, PCBD2, WDR82, LYPLA1, FAM157C, TNKS, ASAP2, DNMT3B, LONRF3, SNORD63B, ASPM, MTCL1, ATP2C1, FBXW11,
IPO11, CR1L, SNORA84, STK3, NASP, DDX46, ADSL, ITGB1, ATF6B, NUP54, RCOR3, OLMALINC, ARMC8, INTS14, SMG5, DNAJC3, LMLN, HNRNPF, ZNF24, SMARCE1, CHST11, RPL4, CARINH, ME1, HOXB8,
MBOAT1, UBR5, TAMM41, GABBR1, SNORD1A, SLC25A26, LINC02566, TIA1, ZNF607, ST3GAL3, ELOVL6, MIPEP, ZNF586, SCARNA16, JPX, TMEM131, WRN, NUP214, NIBAN1, VGLL4, PPARD, ZNF672, CHD9, C2CD3, EPIC1,
NSMCE2, RPS10-NUDT3, MGA, ZNF34, NHLRC2, PHLDB1, ARHGAP24, TRPM7, SEPTIN2, IARS1, GPD2, NCAPD2, ZNF731P, ADGRL1-AS1, CPSF1, TLN1, POLGARF, CDC5L, MICALL2, FLJ46284, CORO7-PAM16, LRP12, UBE2Q2P1, LINC02428, CPEB2,
PDHX, ENOSF1, C12orf57, CPNE7, ABHD2, MAP2K7, TTC28, XK, HUS1, ATF7, PRKAA1, VPS54, ZMPSTE24, TET1, SMAP1, TDP2, ATXN7, MCPH1-AS1, VAPB, CCDC136, UBE4B, RAB11FIP1, PCSK9, ADCY3, BBS4,
ZNF579, SNHG4, REV3L, NXF1, DDX52, INTS7, CD99L2, TPCN2, RNF149, PARD3, UNG, MOB1B, ZNF292, AZIN1, BRPF3, CIT, RAD54B, MED13, L3HYPDH, ABHD17A, MACROH2A1, STIM2, ZKSCAN3, ARHGEF2, CRCP,
CCT6A3P, ARHGEF1, DAXX, ZZZ3, PEAK1, GOT1, ZFAND3, OFD1, CENPA, USP48, RBM34, SEC31B, RNF41, DNM1L, BUB1B, RANBP9, FAM120C, CROCCP2, DLG4, PANK2, ATP5F1C, ACTR10, ZNF267, C4orf36, PACRGL,
TAOK1, DIAPH1, GTPBP10, CTBP1, PHF20, ING3, CCNY, SGMS1, FOXP1, MPST, STAM, FANCI, SNRNP27, LYRM4, LRIF1, SLC1A5, METTL25B, GTF2A1, TASOR, NBN, CUL7, USP10, ZRANB1, HS2ST1, ACSS2,
HMG20A, ZNF43, ANKRD28, XACT, ZNF445, TMEM60, PKP4, BRK1, PTH2R, LRPPRC, GNL3, GPAT4, IL4I1, TCEA1, UBE2S, LMBR1, ABI2, TNIP1, DIP2B, TRPC4AP, QTMAN, UNC50, MRPL42, CEP295, NPLOC4,
PXN, ATP5MC2, EOLA2-DT, BTK, TLE4, BLM, MED1, MAGI3, OPN3, CDK5RAP2, PDP2, LINC00540, MACIR, ARNT, TAOK3, MIPOL1, HSDL2, GNGT1, PLK4, ATP6V0A1, BTAF1, SNHG10, TOMM20, FAM13A, TRAM2,
SDHD, THRA, SLC43A3, CCT7, TMEM135, TAL1, TSC22D2, PRC1, HLA-DMA, INTS3, HPS5, SNORD111, PAN3, XPO4, MAPK14, PHC3, LPGAT1, TEX15, RSKR, MBD2, TUT1, MEMO1, TAS2R14, MIR4713HG, ECT2,
EIF3F, LINC00534, NAMA, GARRE1, LIN28B, PRMT5, SNORD34, PALS2, HERC1, MTMR14, AFG2A, KCTD10, HDAC6, HIBADH, TMLHE, NCAPG2, LINC01446, UGGT2, NFE2, MCPH1, PFKFB4, NCOA2, FAR1, CRYBB2P1, ADK,
PRELID2, ENTPD6, CTPS2, SCMH1, APAF1, NDUFAF6, STAG1, SLC38A1, NHSL3, ZNF12, MAP3K1, NOSTRIN, VPS53, COX14, CCM2, FNDC3B, TRAPPC8, ZC3HAV1, TRIQK, RIPOR3, RAI14, SIRAL2, BCAT1, MACF1, TMEM131L,
NDRG2, POLR2J4, ST3GAL2, VPS72, SPTB, FRS2, AURKC, ZC3HC1, RUSC2, YWHAB, GET1-SH3BGR, CD99P1, ARID2, SACK1A, B3GALT1-AS1, DSCR10, ZNF189, WDFY3, KIF16B, ZKSCAN8, LINC02476, CAVIN2-AS1, CDH24, PIP4K2A, HUWE1,
TPST2, CHD8, CA5B, ADGRL1, RAD23B, ASMER1, MAGEC1, PEX13, SNORD24, SPATS2, KMT2A, LINC02762, MORC3, EXT2, CCNYL1, ZNF407, PARP4, BORCS8-MEF2B, CLIC4, POTEKP, MAP3K2, RSRC1, CCND2, MYCBP2, FNTB,
RBM6, DCTN1, MIR3651, ATP11C, HAUS3, AQR, PIAS1, BMI1, MLLT10, SNORD60, CNOT3, USB1, SNORD70B, UBAP2, FMC1-LUC7L2, ATG5, MIER1, TSTD2, NBPF1, RBM28, DSCC1, RAB3GAP2, ANKRD50, CCZ1B, MECOM,
SLC25A24, UBE2K, SEC31A, EXOC4, INPP1, EYA3, ACACA, CATSPERB, PCDH9, PRPF6, SH3BGR, PRKD2, GRB10, SLC35F5, SESN1, TERC, DYNC2I1, ZNF444, JARID2, ZFYVE28, TRIM25, APTX, NOL10, PSMD13, UBAC1,
SZRD1, BMP2K, USP33, TPT1-AS1, RTN4, PTBP2, PITX1-AS1, LINC00649, TYW1, SPAG9, RAPGEF2, CNOT4, ZBTB7B, VWDE, ADGRV1, FSD1L, COA1, UBE2E3, TIAM2, ELK4, GDI2, RING1, HLCS, ACAP2, FOXK1,
MAP3K4, LRBA, RNF19A, RNA5-8SP6, RNF114, HADHB, SUCO, LARS1, MIR17HG, NUP62, BCKDHA, PIH1D1, TM9SF4, CCDC22, UBA6, GLO1, SUSD1, TNFRSF10B, PPP1R10, COG6, GLCCI1, ASCC3, KPNA5, SKA2, SF3B1,
ACIN1, UBE2Q2, ORC5, ZDHHC14, PRP4K, CENPM, KIF20B, VPS13C, SMC6, PARG, NUDT3, ZNF121, PTCD3, ZNF74, MRPL37, EPRS1, PEX11B, FER, SNORD63, SLC10A7, GANAB, PTPN1, SELENOF, CTH, FRYL,
ATMIN, POLR3B, CFAP161, SS18, ZBTB44, MSL3, LARS2, ZNF276, ALS2, TOP3B, SFMBT2, NSRP1, NSD2, TAF4B, GLRX3, HNRNPDL, NUP205, METAP1, MAP3K7, EPN1, PKN2, POC5, SNHG1, ZBTB17, VWA8,
ZBTB20, PUS10, EEF1AKMT3, SYNGAP1, PPP1R14A, PPP6R2, SSBP2, RNF217, CPAP, SNORD36B, RER1, AGO1, ACOX3, PABPC4, BTBD9, LY86-AS1, TNRC6A, KRR1, CD55, MIR3681HG, PPP3CC, ARHGAP11A-SCG5, MXD1, MCM3AP, CPEB3,
PRIMPOL, COL6A5, SLC7A6, SMYD3, NUDCD3, OSBPL2, PABPC1, NBPF12, MTF1, GALNT2, SNORD57, TTN-AS1, TLK2, MTDH, KCNJ6, MCTS2, NDC1, SELENOT, RPLP2, SNHG12, RO60, GATA2-AS1, ABHD16A, ARMH3, SETD5,
FEM1C, RNPEP, SIRT6, DNAJC6, CDC14A, RAP1A, NECAP1, TULP4, COP1, KCMF1, AFF4, MAP3K5, DOCK9, ANXA2R-OT1, STYXL1, LINC00470, NARS2, AHCYL1, GALK2, SF3B3, TSNARE1, RPS11, HLTF, KLHDC10, SLAIN2,
FAF1, BCCIP, DVL3, HBS1L, SNORD138, PPP1R12B, GDF11, NME7, KIAA1958, RABL6, HELLS, PMS1, BRD9, FIRRM, BRWD3, NEAT1, CIAO2A, TSPAN14, VPS13B, PSMA4, CSTPP1, RPS12, SCARB1, TRA2A, LINC01087,
EEFSEC, snoZ196, PRKDC, YTHDF3, AHI1, RPS6KA3, MCU, PHIP, KIF5A, LPIN2, ORAI3, RASA2, GPHN, DGCR2, ZYG11B, DDX23, PNPLA8, MIR497HG, CDIN1, RBM3, TNFAIP8, RFX2, MED29, TMPRSS4, ANKRD52,
SNORD89, KIF2A, KDM6A, LCOR, NBAS, SAYSD1, PKN1, CHROMR, PIGL, EIF3H, FBXL17, ZSCAN9, CYBRD1, DDX39B, PFKFB3, TMEM87A, KPNA4, TSR1, MARK2, HIF1A, TXNDC15, GARS1-DT, SLF1, SLC35B1, CD47,
CSNK2A1, EXO1, PDIA5, GAN, VCF1, CRAMP1, MECP2, CDC73, COX15, MICAL3, SMPD4BP, KIAA0232, CEPT1, CDCA2, SCARNA14, MAVS, RABGGTB, RBMX, DENND1A, SND1, LATS1, GPBP1L1, RAB2A, PTGES3L-AARSD1, DNAJC25,
RIC1, VPS50, TRPS1, MNX1, SNORD91B, PTPRH, RTTN, TIMM9, BACH1-IT3, UBAP1, QKI, SNORD45A, PHF2P2, LONP2, NQO2, GIT2, NET1, TUBB, ACBD6, SMOC2, METAP1D, RPS6KA5, DPH5-DT, BRIP1, WDR77,
UBR2, LINC01748, RBM41, GOSR1, ZNF107, TMEM161B, THEM4, MIER3, C1GALT1, GATAD2A, ADGRB3, EIF3A, MNAT1, SH3BP5L, NAPB, WASF2, TDRD3, GLB1, SENP6, CCSAP, DMTF1, NF2, TMC6, RPAP3, CLASRP,
LINC02506, SPTA1, SRBD1, PDE8A, DDB2, PPP1R3E, TRPM4, RFC3, ZNF518A, TPM3, TOPBP1, ZFAS1, TSSK3, SCHLAP1, RNF38, LINC00923, COPB2-DT, ENPP3, GMPR, NFAT5, ATP6V1G2-DDX39B, ABCC1, SELENOW, TIMCC, NR6A1,
UBAP1L, REDIC1, GRIPAP1, GPR75, USP34, SLC25A36, SCARNA5, CELF1, TNXB, NT5DC3, SPNS1, ZNRF1, IQCH, SNORD104, UPF2, FCHO2, CD2AP, GPR52, DPP8, HPRT1, CD58, DECR2, USP7, CLYBL, DANCR,
MAP4, LRRC8B, SLC25A44, RPL7A, TTC27, LRRC69, ITGAV, NRDC, ATG16L1, GMDS, KIAA0753, NACC2, MED24, EIF4H, MIR3667HG, CCDC144NL, H2BC18, PDS5B, FANCD2, F11-AS1, TMEM245, NUTM2B-AS1, IPO5, ACSL3, CSNK1D,
ZNF37A, C10orf88, NOPCHAP1, ELF4, NUS1, ATP6V0D1, SRRM2, TGFBR1, EIF4G3, TMEM63B, MON2, HDAC7, DGLUCY, CHD6, MARCHF6, CMTM4, PSMG4, ADSS2, GRWD1, ENO2, USP24, ZNF566, CTB-1I21.1, TTC21B, SLC38A5,
ATP5F1B, ZNF180, LYPLAL1, CORO1C, ANKRD16, PARPBP, STARD8, ABHD18, DPF2, XIST, TOP2B, NADK2, EIF4B, UFL1-AS1, ASAP1, ZWILCH, DKC1, U2AF2, SOS1, KLHL23, GSR, EXOC6, RBAK, SMARCC1, SNORA11B,
ATF7-NPFF, PARAIL, NSDHL, ZFYVE16, RABGEF1P1, NFATC2, CCDC138, CHEK2, ABI1, SLC11A2, SNX13, C6orf62, PSME4, RB1CC1, SCCPDH, ARID1B, RPTOR, GPBP1, KLHL18, AOPEP, JMJD1C, GTF2F2, SSBP3, SRPK1, TRIM44,
FAM228B, NDUFS4, ROBO2, CHD7, NFU1, DENND4A, TRAF2, ATP6V0E1, ACYP2, SERINC5, PTPRS, STAG3L4, SNORD37, CHSY1, GCDH, EPC2, SNORD62A, DHX29, KLK7, BTBD7, PSME3IP1, DIS3L2, GBA1LP, WDR4, RALGAPB,
KANSL1, TAOK2, ZFHX3-AS1, ANO6, TMOD2, RNF166, PLEKHA2, SNORD82, ARMH4, EMSY, FLOT1, ZNF385D-AS1, ANP32A, SLC30A6, FHIT, INVS, SNORD27, IFT122, CCDC144NL-AS1, LARP4, SNORA56, PSMC2, ST7, MPHOSPH9, SUPV3L1,
CCDC26, HOMEZ, ZBTB2, HELLPAR, LINC-PINT, EPS15, KAT6B, POLG2, ELAPOR2, GOLGB1, SLCO2B1, COG2, CCDC97, DMBX1, DYRK1A, FASTKD4, RBM10, SMPD4P1, NDUFB8, TP53BP2, SLC4A1AP, UVRAG, RC3H2, GRK6, BMPR1A,
CFAP70, ARF3, CAPRIN1, NCKIPSD, SOX6, TRAPPC6B, PRPS1, ODR4, TNFRSF1B, SNORD14B, CWC22, DAPK1, GIPC2, ZNF253, RYBP, TANC2, KPNA1, STIM1, CORO7, MZF1, LRRC8D, MTPAP, SCARNA13, NDUFA5, TICRR,
POU2F1, ANKIB1, TTC7B, SNAP23, WASL, RAD54L, FH, KLHL24, DCBLD2, PIBF1, POT1, ADD2, PRPF39, LINC01285, ARHGAP17, CATSPER3, CFAP251, ADIPOR2, GET4, POLA1, SIRT5, MND1, ACAD9, GPR107, PPP2R5E,
AFG1L, GNB1L, TAF1, CMPK1, SUCLG1, CRTC2, INTS11, RFX3-DT, SNHG25, NTAQ1, SNORD70, CTNND1, PORCN, XRCC5, SNORD45C, MYLK3, BAZ2A, SCAF8, ZEB2, MFSD8, PHTF2, SENP7, LINC02882, PICALM, ANKHD1,
CDC42BPA, EPB41L2, PABIR2, SCARNA21, RPRD1A, TMEM165, PRR12, MARCHF8, LAMTOR1, ZNF432, PLEKHA5, MAPKAPK5, ZNF564, SNORD56, MROH1, DSTYK, CNOT1, TRAM1, CSPP1, PTGER3, ANK3, IMMP2L, VAMP2, MINDY1, RFESD,
PROSER1, SETX, MAPK6, LINC01608, LINC00115, MVK, ST6GALNAC6, OCRL, SCARNA7, GRB2, STK26, NIPSNAP2, PPA2, ABCA7, HOXC9, DCAF17, TBL1XR1, PACS1, SPC25, NUCLEOLIN, CLCN3, SERGEF, RBM14-RBM4, CEACAM22P, PPP1R8,
LENG8, CDAN1, SPIN1, AGK, TRIP11, LINC01036, TEX261, NR3C1, DEPDC1B, SLC25A13, SPIDR, XYLB, BIN3, VAC14, GALNT11, FANCL, OR51I1, SNORD45B, LINC02864, NPIPA1, MATR3, CARD18, CDK12, KIAA1328, RPL13A,
FAM184A, CD37, NBR2, LINC00879, AP1G1, SNORD9, HDIP1, CASP2, AMMECR1, FLVCR1, BCR, SPOPL-DT, SPCS2, PRSS16, ADNP2, JAK2, CRKL, EGLN1, SKP1, UGGT1, PCBP1-AS1, GATA1, SGK2, TNNT1, POP1,
IPO7, COG5, CAVIN1, MIR223HG, UBE2D2, GXYLT1, SLC66A2, ARAP1, KMT2E, VPS35L, MIRLET7IHG, SORCS1, DUSP7, SF3B4, BPNT2, SLC9A2, LTO1, GAS2, PHF20L1, SLC43A1, MBTPS2, PKD1P3, ETV6, SNORD11B, SS18L2,
GRIN2D, VCL, ARHGEF11, ZBTB43, PPP3R1, CLPTM1L, PXMP2, NCAM2, GNL3L, DLG1, DECR1, CTDSPL2, ZNF598, TENT4A, SNHG19, NR1H2, CCDC9, PLCL1, MFSD11, AFMID, PI4K2A, TPP1, RNF2, KIAA0586, TCF4,
DMXL1, RAB5A, MAPKAPK2, AKNAD1, SNHG22, MAN2A1, ZMYND8, LINC01169, SPOP, VKORC1L1, FSBP, CDC16, STRN3, PRSS21, PLXNA3, SLC25A46, REEP5, ABCF2-H2BK1, DOCK8, ARL13B, GAB3, PLRG1, ERG28, TMEM116, CAMTA1,
KIF4A, SNRPG, LINC03077, SCARNA6, GPATCH2L, SEC22A, CBL, URB1, SNX2, SVIL-AS1, CRPPA, EEF1E1, SCARNA2, STAT2, CDK6, GFOD1, LPAR5, PVT1, SEC61B, PHACTR4, PYDC2-AS1, APOLD1, PCGF3, EIF2S1, PPP1R12C,
CUL5, KIZ, TAF1D, NCOA3, VASP, POLD1, PRDM2, PTPN7, MAGED1, SRPK2, LRRC41, PTDSS1, GAR1, FOXJ3, FRMD3, METTL15, CRADD, TAF3, PPIL1, IQSEC2, SLMAP, PRRC2A, NSD3, RUFY3, LINC01667,
CARD11, RNF214, ASXL1, RNGTT, ASB3, SNHG26, ROCK1, CKAP2, PPM1G, STXBP5, SNX8, XRCC1, NWD1, DNAJC1, LEMD3, WDR62, EZH2, NACA, ARHGAP21, STRIP2, MASTL, ISOC1, PRKCB, ACOT13, ASMTL,
AAR2, PCSK7, MACROD1, PDE4A, RBBP6, SOD2, TJP2, CAMTA2, MAST2, NFATC3, NF1, THRAP3, TFPI, PHLPP1, NME4, ZNF609, STXBP2, CREBBP, TAF7, CCDC50, ZNF385A, MGST3, PGGT1B, ANXA2, UBAP2L,
EPS15L1, POLR2B, AGAP3, MED27, ZFAND6, CBFA2T3, TATDN3, TESK2, CNOT10, MARCHF3, ERCC1, ITGB1BP2, BUB1, CRACR2A, PDPR2P, ASCC1, CUTC, GOLGA5, ALG13, APIP, SNORA12, FAF2, MTMR6, FNIP1, LINC01524,
MRPL1, MED15, SNORD19C, CDC123, ATG13, CLCN6, NECTIN2, NEK7, FAM178B, TLK1, ELP2, C5orf34, PRH1, KXD1, RICTOR, MSH5, KDM5A, SYCP2L, FMR1, PPAN, BRAF, SERP1, ZNF680, ST7-OT4, ARPC1A,
TET2, SLX4IP, SCARNA9, PTCH1, RAD18, ZNF808, ZNF391, PPP1R3F, RHOXF1, SNORD105B, COX6C, BBX, SNORD14D, PTPN4, PRKX, CNIH4, ELF2, MYB, DBN1, NAA38, NCSTN, PKIB, UBAC2, RPL17, SDSL,
USP15, RANGAP1, C1RL, MINDY3, CALB1, ADAM10, MAPK8, MYL6B, SMCHD1, THADA, PROS1, AGAP1, SEC23IP, PPP1R18, WASH8P, AP4E1, NUP153, PDZD8, HCCS-DT, PRKCA, PPP3CB, LINC00958, LSM1, PCF11, ZNF140,
HBE1, SRP72, DNAJB6, PUM2, MTX2, CTBP2, YWHAZ, TMED5, CLASP1, UCP2, DNAAF5, HS3ST3A1, SDHB, DOT1L, MAPK8IP3, CLDN15, TRIM39-RPP21, FUCA2, SLC35D4, SNORD61, GABRG3, EIF2B3, MED15P9, ZNF767P, CHURC1-FNTB,
HSPBAP1, CHD3, PPP6R3, GALNT5, CTDSP2, RALA, CNKSR3, NCOA7, NUFIP2, NUFIP1, BRD4, WDR11, PRRC2C, MSR1, TMEM164, CEP63, MSH5-SAPCD1, GYPC, THRB, DIDO1, OSBPL6, SCARNA17, DIP2A, MIIP, SNORD35B,
EVL, LINC03009, ZNF841, USP3, ZNF320, ETNK1, ZNF644, SNORD59A, SLC38A6, SNX33, ZFYVE27, PPP1R12A, VAV1, APC, MEF2B, DDX47, INTS8, TGOLN2, ZMIZ1, SNORD58A, DLEU1, ABCF2, ANTXR2, SON, SLC13A3,
YEATS4, LIX1-AS1, PIK3R2, IGF2R, RHOT1, FNBP1L, TMEM43, ASPH, SNORD97, LCP1, KCNK1, SIK3, CDK19, YAF2, DOCK11, RAP1GAP, MINPP1, MGC4859, PHKB, PLEC, NDFIP1, ERI3, ADGRE2, RPRD2, ANXA1,
TPD52L1, MED13L, MAP2K5, TIPIN, CXXC5, WWC2, FERMT3, DCHS2, TNRC18, HOOK3, SNORA18, APBA2, BLZF1, MCRS1, PABPC1L, SUPT6H, STOM, POLH, KIAA0319L, BMPR2, VPS13A, LINC01203, TBC1D15, RTN3, PSMD11,
FAM193A, AP3M1, SCAMP1, ZNF254, SLC30A7, LINC01176, EGF, SSX2IP, PARN, PSMB2, MEF2C-AS1, CCDC91, ZNF146, NBPF3, AAGAB, TMED10, EP400, LINC01344, KRIT1, RAB28, LEPR, BTBD19, STK38, RRP1, CDKN1A,
DOCK2, CENPI, EEA1, DMXL2, FARSB, TESMIN, RUNX1, RPL37, SFXN5, CEP192, C19orf47, SDCCAG8, COPE, TBX19, CEP83, UBE2L3, RIMOC1, SETD1B, SCARNA10, HOXC6, LINC01572, AP2A1, ARFGEF1, SLC25A24P1, ZMYM1,
SF3A2, MGAT5, RAB31, PSMA3-AS1, SNORA62, HNRNPR, ACTN4, SPECC1L-ADORA2A, LCORL, RHOBTB3, LINC01194, CNOT6, NUDT19, GUCA1B, PIGT, CDK16, ZNF451, VTI1A, ARPIN-AP3S2, RABGAP1, PUM1, MAU2, CMIP, KDM7A-DT, TUT4,
RPL5, SAMD1, LINC03006, DMD, DLGAP4, DHRSX, UBA6-DT, RTF1, CCDC18-AS1, IFT172, LTN1, LRRCC1, IL18R1, ZFPM2-AS1, MED12, LAMP2, WDR70, XXYLT1, GSEC, CAB39, LAT, SHLD1, SNRNP48, KLK1, ZDHHC11,
RPS13, NRIP1, ST6GAL1, TASOR2, ANKRD12, ACSM3, PPIP5K2, TBCD, CDKAL1, VPS13D, DEPDC4, AKR1A1, NTRK1, REEP3, NOL8, SLC18B1, NFIX, ITPRID2, MSN, LSM14A, ZNF695, FAM89A, PCCB, CCDC15, RALBP1,
CHMP4B, FAM110A, VAPA, R3HDM4, SAR1A, EPB41, SNORA24, TCF3, SORT1, ST8SIA6, FGF2, ARL8B, KCNIP2, SMURF1, GID8, MYO9A, NFIA, RABGAP1L, PTK2, AP1AR, BACH1-IT1, CALN1, KIF5B, TBL1X, GTF2IP4,
SNORD121A, JUP, SLC30A5, C4orf33, ALDH1A2, HM13, ABCC4, C1QTNF3-AMACR, NCOR1, SPPL2A, CCDC169-SOHLH2, TOP6BL, CAT, DENR, FBXW7, FAM8A1, DAZAP1, CA11, LAMA5, TNPO3, ZNF706, KIFC3, ARRB1, HADH, DSCR4,
BROX, YTHDF2, MANBA, PPP1R14C, GAS5, ZNF638, ARL15, TAB2, VBP1, SPPL2B, TTLL3, SNORD11, MED14, KCNQ5, RBAK-RBAKDN, R3HDM2, ZC3H8, EDARADD, STARD7-AS1, GTF3C1, PDE4DIPP2, XPO7, ACOX1, UCA1, TRIT1,
OPHN1, TAP2, SNORD16, USP22, ABL1, TPTEP1, DNAH14, UCHL5, KCNC3, NCOA1, TNRC6C, CCAR2, TMEM276-ZFTRAF1, PTEN, NCAPD3, ARFIP1, CLSTN1, ATRX, GNAI3, ATF5, DPH6, LTBP4, CAMSAP1, SNORD84, RACGAP1,
SCFD2, ANKRD17, PRMT3, RBM33, ESYT2, NOVA1-DT, BTRC, EVI5, KMT5B, TEAD2, LDHB, SMS, ARHGAP25, TNRC6B, GPATCH8, GALNT12, ZDHHC17, LINC00412, KLHL13, CEP350, CENPK, PDK1, CHCHD3, RNF111, MARF1,
UBQLN2, POLR3A, KIAA2013, NRAS, TMEM14B, SMARCB1, USP32, MIA3, RNF8, PPP4R1, SH3GL1, SNORA10, PLXND1, CSMD1, DDX10, SSR2, URI1, ABHD3, GPR68, PRKRIP1, CMTR1, YTHDC2, RBM20, UBE2H, SNORA74D,
NAA50, ST3GAL4, VRK1, TM2D1, PCCA, FUBP3, TMEM198B, NIPBL, SARNP, KMT5C, RAB10, MRTFB, TRIM24, APOOL, KCNJ15, FAM168A, ZFPM1, PITPNB, WDR44, ARID1A, UCKL1, DPAGT1, CTF1, BORCS8, TNS1,
TNPO2, FGF13, KCTD9, PLBD2, KSR1, BCAN-AS2, MYO19, ATG2B, CLSTN3, ATF6, TCF12, GNB1, PIGG, DNAJC25-GNG10, ALAS2, SLC66A1, KCNJ14, ZNF655, RFFL, SNRNP40, STRN4, GARS1, ELP4, MELK, ARV1,
MTMR2, SCD, ESF1, ZNF184, LINC01905, HPCAL1, SNX9, SNORA74B, LUC7L2, HIPK2, MAD1L1, DCAF8, VSTM4, ARID4B, PHB2, LPIN1, TM9SF5P, PKD1P6-NPIPP1, PPARA, SNORA74A, DENND5A, ZNF280D, GATAD2B, TYW1B, TBC1D5,
SNORA79, ANAPC2, NAT10, HP1BP3, TRAPPC9, STEAP1B, SLC39A8, TMEM161B-DT, MLXIP, LIN54, MAGI1, CEP135, RIF1, CCDC18, IDS, GLA, NUP62CL, METTL17, ARHGAP19, C2orf42, SNHG20, STX3, CYSTM1, UBE4A, LAS1L,
SNORD20, SLC2A13, LINC02456, MAML1, EIF5A, ECPAS, PTK2B, PRRC1, EFTUD2, TRMT11, AFDN, TPP2, KLHL26, SNORA52, SRP54, FGGY, ZMYM4, EXT1, RSBN1L, RPS2, GAB1, ACTN1, EPS15-AS1, ARVCF, BCAT2,
FBXL13, IKZF1, SRGAP2C, ZRANB3, PIGU, DCAF12, THAP9-AS1, MAPK1, SLC4A2, TTLL5, SCAND3, SAMSN1, PPFIA4, NUP37, RPE, MYO18A, CPSF6, YY1AP1, EDEM3, NUCKS1, FECH, XPOT, RAB21, AACS, SRRT,
SSBP1, WT1, UBP1, CPNE3, PRORP, FKBP9, KIFAP3, GABRE, SLC25A21, SKP2, PRR15-DT, EIF4G2, NR2F2, HIPK3, CPQ, IL23R, QSER1, GPRC5D-AS1, SLC39A11, TNFSF4, TENT4B, CCDC6, FAM135A, FOXG1-AS1, RAB7A,
ARHGAP19-SLIT1, GART, RAB4A-AS1, AIG1, ATG3, ATXN2, GRAP2, EIF4A2, PHF14, SAMD5, HIP1, GTPBP4, ZNF701, EEF1E1-BLOC1S5, CHEK1, ATR, RRAS2, STXBP4, SNORD124, DBNL, AGO3, SCAF11, STMN3, CAPZA1, RCL1,
PCM1, PLEKHF2, DGKH, ECSIT, PCMT1, RASSF3, ERBIN, NFE2L2, MSH3, NCK1, SNORA31, SNORD36C, KTN1, BLMH, NUSAP1, SMG7, SATB2, SNORA66, ZNF746, RPS6KC1, ECE1, MIR4449, CCDC169, HYCC2, RCOR1,
DNAAF9, TRMT13, DNHD1, RPL17-C18orf32, DNAJC21, ACER2, ZNF426, RABEP1, CNOT2, ZSCAN12, ATP6V0B, KMT2C, ZNF160, STAG3L2, STAT6, CADM2, LINC02604, ERI1, ARHGEF12, MRPS6, NDST1, UTP18, GPSM2, PI4K2B, GLS,
PTPRC, YES1, THEM6, MEF2D, NOAZFP, RELN, PPIL2, UBE3A, PHACTR2, GTF2E2, TSLIG2, COX10-DT, WAC, SLTM, PPP5C, RABGEF1, SOS2, EEIG2, SNORD58B, ANKRD13D, JAK1, ENSA, CRTAP, ATG10, UBE3D,
VANGL2, PRDX6-AS1, RAPGEF6, LARP1B, CAPZB, MUC20-OT1, ATG7, RAB8B, SGO1, OAZ1, SEL1L3, RPRD1B, EEF1B2, GATB, KDM1A, ADGRE5, PJA2, AUH, RGS5, PPM1H, LNPK, MAN1A1, FNIP2, TMEM161A, NNT-AS1,
SUCLG2, NAA11, ZNF585B, ANKS1A, RALY, SCAMP2, ZNF708, HOXB7, SMUG1, LYRM7, STRN, MBOAT2, SDCBP2-AS1, SLC71A1, NDUFA3, PBX2, CEP162, ATP13A3, NARF, SNORD54, USP25, CNOT9, PLD5P1, INTS6L, RPL37A,
LYN, GULP1, FIP1L1, SNORD23, CDK5RAP1, WDR26, SASH1, PPP2R5C, DHRS11, UBR3, AP3S2, ZNF730, SNORD72, CEP57L1, ACSL4, SHQ1, TMEM273, MMS22L, MAP4K3-DT, ITFG1, RNF145, WWOX, RBM27, HSPA8, HDLBP,
ASH2L, FBXW8, GAB2, EIF4EBP2, TENT2, APOE, E2F3, PIK3CA, ZKSCAN5, GIPR, SGO2, ABCA2, C20orf96, EBLN3P, PIP4P2, RFX3, D2HGDH, OR51AB1P, HSF2, ZNF800, DDX12B, POLG, FOXO3, SEPTIN6, ANO10,
WDR25, USP14, RARS2, HERC2, BLOC1S5-TXNDC5, METTL16, ARPC4-TTLL3, PAK2, CDC27, GSE1, SUPT3H, SPIRE1, MBNL1, CLCC1, ADAMTS3, ADAMTS14, RRM2, GPHRA, YIPF6, CPED1, SNORD19B, DNAJB4, RNF121, USPL1, CLHC1,
ZNF577, SLC12A9-AS1, NUP155, JADE3, DPY19L3-DT, GORAB, PPFIA3, ITPR1, ZBTB4, REL, CDC42EP4, ZFPM2, RAB5C, RNF216P1, WDR20, TIAL1, SNORD90, ADD1, SNORA55, SAR1B, SNHG8, ZSCAN26, PSMA1, TSC22D4, SRCAP,
MADD, PRKAR2B, RPL23A, SNORD12C, DRAM2, STAG3L5P-PVRIG2P-PILRB, EGFL7, PLOD1, HIRA, UCHL3, LINC02610, P4HA1, UBE2W, IGF2BP3, POLN, CALCRL-AS1, CLTCL1, N4BP1, LIMS1, BRWD1, UBXN7, CFH, RNF130, DDX18, FOXL2NB,
NCALD, INO80, TMEM265, OSBPL5, SLC29A2, NOP58, TMEM39A, SLC6A19, XRN1, PTPN12, TRG-AS1, CSAD, RNF24, EFCAB13-DT, SEC14L1, WDR33, ANKRD11, MPZL1, SLC7A11, DICER1, POLQ, MCCC2, PECR, KAT6A, ZFTRAF1,
AGPS, RAD51B, AMDHD2, DPY19L1, UGCG, OSBPL3, AKAP9, METTL9, MSH2, UBE2E1, NAP1L4, KAT8, HCG18, MYH9, ENOX2, INPP5B, RC3H1, ABO, C2orf69, SLC12A4, LIG1, MIB1, DENND1B, BAZ1B, CELSR2,
CUX1, LINC02840, MICAL2, GAK, ERO1B, SNX27, RBM4, LINC01029, OLA1, ZSWIM4, NAMPT, NUP93, SNORD121B, PPM1E, SEPTIN8, E2F7, ZNF587B, SIL1, CLNS1A, TMOD3, ZNF852, ARF1, VARS2, AP3D1, GTF2H4,
LINC01278, SNORD42A, IGFBP4, GINS2, CDC25C, SNORD4A, HDAC4, SNORD91A, AGPAT4, SLC38A9, BABAM2, TASP1, ATRN, DCAF6, PGPEP1, BACH1, PARVB, APOBEC3B, PDCD6IP, DGCR8, ITFG2, TEAD4, SNORD93, SLC38A10, SKI,
CRY1, CBLB, WARS1, ODF2, WHRN, CEP85L, NUF2, PUF60, COPG2, FBH1, LPCAT2, TET3, AGTRAP, NOP53, EHD2, STAU2, TMEM91, SLC39A9, CIC, KLHDC4, CWF19L1, TCAF1, LASP1, CUL9, KLHL22,
WIPF2, TAS2R3, IKZF4, DLG3, KIF1B, SNORD4B, AP3B1, H2BC15, DDX42, FRRS1, TCP1, SNX4, SUMF1, PSMD6, PHF21A, TRIM39, ZC3H14, SCLT1, CREB1, IRAK4, LINC01418, EXOC7, LSM5, NOP56, HIBCH,
NLK, RBBP4, MBNL2, NAB1, CLTC, TMEM38B, NAV1, PDLIM5, DLG5, ATN1, HAT1, ADORA2B, OSBPL9, RERG, LNPEP, AFF1, CENPE, SAP130, DHX30, CCDC88A, SLC44A5, RNF185, FOXK2, WARS2, DNM1,
PFKFB2, AKT2, CYTH1, TNIK, PRR4, R3HDM1, SNORD99, LNP1, HBG2, NEBL, SNX29, NAA25, MAP3K20, PEX14, PPP1R16B, ATP1B3, CA8, NDUFA9, GGCX, TGFBRAP1, RBFOX2, PRKACB, NPAT, CHP1, RPSA,
MAD2L1BP, KDM4B, CSNK1A1, CD200R1L-AS1, KCNMB2-AS1, TCERG1, EHMT1, PTPRA, EPB41L4A-AS1, MRPL39, GBE1, PDS5A, RFX7, NUP98, DDX50, FTO, REV1, PLEKHM2, MIR3171HG, NUMB, CA5BP1, CKAP5, ACADM, SNORD51, NUMA1,
CCDC14, CCDC200, RAD51D, SAMD4B, OPA1, PRKAR1B, ZNF618, SNHG30, BIRC2, INPP4A, PHYKPL, LINC00852, VAMP7, IQCB1, TANGO2, LINC02327, ZNF133, SNORA63, SNORA13, KANSL3, SLC71A3P, CCDC12, NFIC, DROSHA, RIOK3,
CEP43, LRRC61, ASPSCR1, KCTD3, RNU7-1, KDM5B, NOL11, BUD23, RFWD3, NFATC2IP, NDUFAF2, NAA15, PTRH2, YWHAE, LEPROT, XRRA1, PRRC2B, RAPGEF1, KDM2B, MIR548XHG, GRK3, MRPS28, MYADM, OSER1, KIF3C,
B4GALT1, SENP1, HIVEP1, ATP2B4, DBF4B, HERC3, CLINT1, NEK1, RAB27A, RYR1, NDE1, PTER, SETD1A, ANGPT1, STRBP, ZNF670-ZNF695, SELENOI, RNF14, CREB3L2, CSDE1, DYRK3, KRT10-AS1, MEX3A, ANKMY2, AGL,
PPIH, HSPG2, ZMYND19, TENM1, HECTD3, CD46, MYL6, STON2, ICE2, TFB2M, EPC1, ACVR1, SFT2D2, CDK8, RCSD1, EXPH5, ANAPC7, WAC-AS1, CCDC120, CEP170, ARPC2, KMT2D, CLPX, DBF4, CNOT7,
OR51B5, FTX, XKR3, AHCYL2, CCSER2, ENO1, NBEAL2, NUP133, SUV39H2, ESRRB, RB1, EIF3E, SMG6, PARP12, KCNH2, GAL, SHOX2, LINC01399, ACSL1, AKAP10, ACYP1, RNF213, GTF3C2-AS2, CDC23, PIK3CB,
ZNF621, CPD, MTERF1, DLGAP5, MIR4435-2HG, TPT1, NDUFA10, SSR1, DLD, TUBB3, AATF, SPIN4, SAMD4A, PPME1, CDC42SE2, MEF2C, GIGYF2, TATDN2, KDM4C, TRAF3IP2, HOXB3, POLR2A, PIK3C3, ZP3, PIGN,
TRIM58, ZNF275, IMMP1L, PIP5K1B, IGF2BP1, GDA, USP6NL, RAP2C, LINC01811, ARID4A, INTS13, NUBPL, CAPN1, RERE, ARAP3, NSD1, ZNF561, TMEM120B, ATP6V0A2, TEC, HEPH, ZNF507, AK3, RBM26, POLE3,
KEL, TRRAP, SLC25A37, FNTA, SARS2, METTL4, CHURC1, FBXL2, RBM42, KDELR1, FBXO42, DPY30, PSMD5, MIR4307HG, PANK3, BSDC1, DCAF7, ZNF41, SLC35A1, FAM120A, PRR16, ILRUN, MARK3, SNORA31B, HDDC2,
SNORD1B, SUPT5H, ASH1L, OSBP2, COX6B1, AHCTF1, MRE11, SCARNA22, OGFOD1, DNM2, SLC30A9, SNORA11F, SEPTIN9, NUP210, GRID1, CARD8, MREG, GNA12, ZNF56P, SBNO1, TMEM144, SLC35F2, PCMTD1, FADS1, LINC02994,
ATP11A, UBE3C, PAFAH1B1, CHPT1, DNAJC24, MSI2, ACTR3, ALMS1, CIRSR, BRD8, SEC13, SH3GL3, SETD2, ANK1, SGTB, FYB1, CDK17, PGLS, UMAD1, PKD1P6, SYT5, CLOCK, COMMD3-BMI1, EREG, ARHGAP18,
PUM3, CABIN1, RNFT2, PSMD1, ZSWIM6, FARS2, MTSS2, TGFB1, SCARNA12, THOC1, CDC40, COLGALT2, CNST, CENPF, PDLIM7, PGAP2, FBXW4, BKGD, USP46, DDR1, GNAQ, IMMT, CENPP, CMSS1, UXT-AS1,
CDC45, COPS7B, KIF21B, FAM241A, BTN2A1, ARHGAP11A, ANKRD13C, AGPAT3, VPS37A, LRP6, COPB2, HERPUD2, RPS20, SNORD42B, FBXW2, NKAPP1, SMIM12, NAP1L1, UBA1, RAB5B, CCDC82, TTC33, RAB6A, AGPAT1, CHD1L,
SNORA75, MYO1D, STARD3NL, CYP51A1, RHEB, POM121, HSPA9, RAB3GAP1, ITCH, PPWD1, ELL2, ZNF678, SMAD2, RNF216, AARSD1, PGRMC2, ZNF215, SNHG16, VMP1, SLC38A4-AS1, PRKCQ, TRAK1, TEAD3, TIMM10B, FAM13A-AS1,
PLD1, SPECC1L, ENTPD1-AS1, ZNF200, PPAN-P2RY11, LARP4B, DHRS2, RBM4B, SPG11, SLC12A2-DT, THOC2, SCAI, LRP8, ORC4, SUN1, SLF2, TTL, NPL, MINDY2, MOB3B, ANKHD1-EIF4EBP3, CDYL, CAMKMT, ZCCHC7, PTBP3,
COX7C, MRTFA, AMMECR1L, ZSCAN25, PTPN18
